Kinase: CDK4 (cyclin dependent kinase 4)
Species: Homo sapiens
Database: KEA3, PhosphoSitePlus 2021 library
Content: substrates from PhosphoSitePlus

Substrates (31):
- SPOP (speckle type BTB/POZ protein)
- TSC2 (TSC complex subunit 2)
- APOBEC3B (apolipoprotein B mRNA editing enzyme catalytic subunit 3B)
- WDR77 (WD repeat domain 77)
- SMAD3 (SMAD family member 3)
- RUNX3 (RUNX family transcription factor 3)
- KAT2A (lysine acetyltransferase 2A)
- BRCA1 (BRCA1 DNA repair associated)
- CELF1 (CUGBP Elav-like family member 1)
- PELP1 (proline, glutamate and leucine rich protein 1)
- DNMT1 (DNA methyltransferase 1)
- FLNA (filamin A)
- RB1 (RB transcriptional corepressor 1)
- TOB2 (transducer of ERBB2, 2)
- SOD2 (superoxide dismutase 2)
- FLCN (folliculin)
- RUNX2 (RUNX family transcription factor 2)
- GATA4 (GATA binding protein 4)
- CDKN1A (cyclin dependent kinase inhibitor 1A)
- MEF2D (myocyte enhancer factor 2D)
- RASSF1 (Ras association domain family member 1)
- CDC25A (cell division cycle 25A)
- EGLN2 (egl-9 family hypoxia inducible factor 2)
- MDM4 (MDM4 regulator of p53)
- VCP (valosin containing protein)
- TP53 (tumor protein p53)
- FOXM1 (forkhead box M1)
- RBL2 (RB transcriptional corepressor like 2)
- TCF3 (transcription factor 3)
- RBL1 (RB transcriptional corepressor like 1)
- FOXO1 (forkhead box O1)
